resistance to chemicals: decreased (compactin diol lactone)
Saccharomyces cerevisiae S288C, Saccharomyces Genome Database phenotype annotations

Parent terms: is a resistance to chemicals: decreased

Genes whose perturbation gives this phenotype (1):
- PDR5 (ATP-binding cassette multidrug transporter PDR5): null, classical genetics PMID:7882421
